mitotic spindle organization
Arabidopsis thaliana, Gene Ontology annotations

A process that is carried out at the cellular level which results in the assembly, arrangement of constituent parts, or disassembly of the microtubule spindle during a mitotic cell cycle.

Identifier: GO:0007052
Synonyms: mitotic spindle organisation; spindle organization and biogenesis during mitosis
Parent terms: is a spindle organization; is a microtubule cytoskeleton organization involved in mitosis
Child terms with annotated genes: mitotic spindle disassembly (3); mitotic spindle assembly (13)
Aspect: biological process
Evidence codes: IBA biological aspect of ancestor; IMP mutant phenotype

Genes annotated directly (3):
- AT1G61000 (kinetochore protein): involved in, IMP PMID:33993566; IBA
- AT2G28620 (P-loop containing nucleoside triphosphate hydrolases superfamily protein): involved in, IMP PMID:17652157
- GIP1: acts upstream of or within, IMP PMID:22427335

Genes annotated directly: involved in, IBA (9):
AT5G60930, AUR1, AUR2, AUR3, FRA1, GCP2, KICP-02, MOR1, TUBG1

Further genes annotated to more specific terms (14):
- AT5G15510 (TPX2 (targeting protein for Xklp2) protein family)
- AT3G56900 (Transducin/WD40 repeat-like superfamily protein)
- AtCDC48B (ATPase, AAA-type, CDC48 protein)
- AT3G01015 (TPX2 (targeting protein for Xklp2) protein family)
- AT5G07170 (Cell cycle regulated microtubule associated protein)
- AT3G45850 (P-loop containing nucleoside triphosphate hydrolases superfamily protein)
- CDC48 (cell division cycle 48)
- GIP2 (mitotic-spindle organizing 1B-like protein (DUF3743))
- AT5G44270 (TPX2 (targeting protein for Xklp2) protein family)
- TPX2
- AT5G37478 (TPX2 (targeting protein for Xklp2) protein family)
- AT2G36200 (P-loop containing nucleoside triphosphate hydrolases superfamily protein)
- AtCDC48C (ATPase, AAA-type, CDC48 protein)
- AT2G37420 (ATP binding microtubule motor family protein)
